L-methionine metabolic process
Bos taurus, Gene Ontology annotations

The chemical reactions and pathways involving L-methionine (2-amino-4-(methylthio)butanoic acid), a sulfur-containing, essential amino acid found in peptide linkage in proteins.

Identifier: GO:0006555
Synonyms: methionine metabolism
Parent terms: is a sulfur amino acid metabolic process; is a proteinogenic amino acid metabolic process
Child terms with annotated genes: L-methionine catabolic process (1); L-methionine cycle (7); L-methionine biosynthetic process (5)
Aspect: biological process
Evidence codes: IEA electronic annotation

Genes annotated directly (1):
- MTHFR (methylenetetrahydrofolate reductase): involved in, IEA

Further genes annotated to more specific terms (12):
AHCYL2 MTR MTAP APIP AHCY MRI1 ADI1 BHMT2 MTRR BHMT ENOPH1 MAT1A
